Disease: isolated glycolic aciduria
Species: Homo sapiens
Database: Alliance of Genome Resources disease annotations
Description: A carbohydrate metabolic disorder that is characterized by markedly elevated urinary and plasma glycolate without further metabolic disease consequences and that has material basis in homozygous mutation in the HAO1 gene on chromosome 20p12.
Identifier: DOID:0081464
Parent terms: is a carbohydrate metabolic disorder
Evidence codes: IAGP association of genotype and phenotype

Associated genes (1):
- HAO1 (hydroxyacid oxidase 1): implicated, IAGP
